Phenotype: decreased centromere clustering at nuclear periphery during mitotic interphase
Species: Schizosaccharomyces pombe
Database: PomBase single-locus phenotype annotations
Description: A cell phenotype observed in the vegetative growth phase of the life cycle in which the localization of centromeres and associated kinetochores into a cluster at the nuclear periphery is decreased during interphase of the mitotic cell cycle. Centromere-kinetochore complexes normally cluster near the old spindle pole body during mitotic interphase.
Identifier: FYPO:0006800
Synonyms: centromere declustering during mitotic interphase; decreased centromere clustering at nuclear periphery during interphase during vegetative growth; decreased inter-centromere connection during mitotic interphase; decreased mitotic centromere clustering at nuclear periphery during mitotic interphase
Parent terms: is a abnormal centromere clustering at nuclear periphery during vegetative growth

Genes whose perturbation gives this phenotype (11):
- bqt4 (integral nuclear inner membrane protein Bqt4): bqt4-IDR(364-413) (other, Overexpression, microscopy) PMID:38825008; bqt4-IDR-TM(364-432) (other, Overexpression, microscopy) PMID:38825008
- clp1 (Cdc14 family protein phosphatase Clp1): clp1-C286S (amino_acid_mutation, Not assayed or wild type, microscopy) PMID:21965289
- cnp3 (centromere protein): cnp3-T28E (amino_acid_mutation, Not assayed or wild type, microscopy) PMID:29180432
- csi1 (protein Csi1): csi1delta (deletion, microscopy) PMID:26744419; csi1delta (deletion, microscopy) PMID:39833200; csi1delta (deletion, microscopy) PMID:39786922; 1 more
- lem2 (LEM domain nuclear inner membrane protein Heh1/Lem2): lem2deltaN (partial_amino_acid_deletion, Not assayed or wild type, microscopy) PMID:26744419; lem2delta (deletion, microscopy) PMID:37970674
- nsk1 (Clp1-interacting, microtubule plus-end binding Nsk1): nsk1delta (deletion, microscopy) PMID:21965289
- nup132 (nucleoporin, WD repeat Nup132): nup132delta (deletion, microscopy) PMID:37970674
- pli1 (SUMO E3 ligase Pli1): pli1delta (deletion, microscopy) PMID:39786922; pli1delta (deletion, microscopy) PMID:37970674
- pmt3 (small ubiquitin-like modifier pmt3): pmt3-KallR (amino_acid_mutation, Overexpression, microscopy) PMID:37970674
- sad1 (protein Sad1): sad1.2 (amino_acid_mutation, Not assayed or wild type, microscopy) PMID:39833200; sad1.2 (amino_acid_mutation, Not assayed or wild type, microscopy) PMID:27889481
- slx8 (SUMO-targeted ubiquitin-protein ligase E3 Slx8): slx8delta (deletion, microscopy) PMID:39786922
